Organism: Homo sapiens
Source: DisGeNET, all sources
Class: Neoplastic Process

Score below 0.1, mostly text-mined (8):
CDX4 CEBPA FANCB GATA2 JAK1 RELA STAT3 ZMYND8

Disease: Childhood Acute Erythroid Leukemia
UMLS: C1332937
